microRNA set: NONHSAG055758
Species: Homo sapiens
Database: miEAA, NPInter mature

microRNAs (49):
hsa-miR-22-3p, hsa-miR-520a-5p, hsa-miR-373-3p, hsa-miR-378b, hsa-miR-182-3p, hsa-miR-502-5p, hsa-miR-378e, hsa-miR-3167, hsa-miR-501-3p, hsa-miR-1251-5p, hsa-miR-876-5p, hsa-miR-25-3p, hsa-miR-92a-1-5p, hsa-miR-423-5p, hsa-miR-491-3p, hsa-miR-129-5p, hsa-miR-378f, hsa-miR-382-5p, hsa-miR-543, hsa-miR-378a-5p, hsa-miR-486-3p, hsa-miR-874-3p, hsa-miR-520d-5p, hsa-miR-378d, hsa-miR-9-5p,
hsa-miR-378h, hsa-miR-378c, hsa-miR-96-5p, hsa-miR-302a-3p, hsa-miR-4262, hsa-miR-4782-5p, hsa-miR-506-3p, hsa-miR-346, hsa-miR-330-3p, hsa-miR-6866-3p, hsa-miR-494-3p, hsa-miR-365a-3p, hsa-miR-181b-3p, hsa-miR-422a, hsa-miR-135b-5p, hsa-miR-92b-3p, hsa-miR-378i, hsa-miR-365b-3p, hsa-miR-217-5p, hsa-miR-1271-3p, hsa-miR-184, hsa-miR-326, hsa-miR-188-3p, hsa-miR-186-3p
